Cytoplasmic mRNA processing body
Homo sapiens, Enrichr library Jensen COMPARTMENTS

Set type: proteins located in a subcellular compartment
Resource: http://compartments.jensenlab.org/

Genes (76):
SAMD4A, TRIM71, MOV10, DIS3L2, NANOS2, ZC3H12A, APOBEC3H, DCP1B, RC3H2, PSMC3, DKFZP686D09174, PSMA2, CNOT1, LSM2, LSM3, CNOT2, HAX1, CNOT7, LSM6, MEX3B, TRIM5, RC3H1, MEX3A, CNOT9, AGO1,
AGO3, NANOS3, BTBD1, AJUBA, APOBEC3G, EIF4E, LSM1, APOBEC3F, ZFP36L1, CAPRIN1, NOCT, EDC4, LSM4, AGO2, DDX6, ZFP36, DCPS, WTIP, RBPMS, TRIM21, LIN28A, PSMA6, TNRC6A, PAN2, AGO4,
SQSTM1, PSMC2, CNOT3, YTHDF2, TOP1, PSMA4, SAMD4B, BTBD6, POLR2G, PATL2, PAN3, APOBEC3D, PATL1, CARHSP1, LSM14A, UPF1, CPEB1, ZC3H12D, EIF4ENIF1, DCP2, PUM1, LIMD1, BTBD2, POLR2D, PNRC2,
EDC3
